Organism: Mus musculus
Source: miEAA, miRWalk GO mature

microRNAs (13):
- mmu-miR-142a-3p
- mmu-miR-146a-5p
- mmu-miR-149-5p
- mmu-miR-219a-5p
- mmu-miR-221-3p
- mmu-miR-222-3p
- mmu-miR-223-3p
- mmu-miR-23b-3p
- mmu-miR-34a-5p
- mmu-miR-362-5p
- mmu-miR-494-3p
- mmu-miR-7b-5p
- mmu-miR-9-5p

microRNA set: GO0046427 positive regulation of jak stat cascade
